Organism: Homo sapiens
Source: miEAA, miRTarBase mature

microRNAs (17):
hsa-miR-5090, hsa-miR-3178, hsa-miR-4433a-3p, hsa-miR-4722-5p, hsa-miR-4731-5p, hsa-miR-4508, hsa-miR-6816-5p, hsa-miR-1289, hsa-miR-4487, hsa-miR-6775-5p, hsa-miR-6721-5p, hsa-miR-486-3p, hsa-miR-6727-5p, hsa-miR-3180, hsa-miR-4442, hsa-miR-3180-3p, hsa-miR-3196

microRNA set: AMH
